Organism: Macaca mulatta
Source: Gene Ontology annotations
Aspect: biological process
Evidence codes: IEA electronic annotation

Genes annotated directly (2):
- YWHAE (tyrosine 3-monooxygenase/tryptophan 5-monooxygenase activation protein epsilon): involved in, IEA
- CALM3 (calmodulin 3): involved in, IEA

GO term: negative regulation of calcium ion export across plasma membrane
Any process that stops, prevents or reduces the frequency, rate or extent of calcium ion export across the plasma membrane.
Identifier: GO:1905913
Synonyms: down regulation of calcium ion efflux from cell; down regulation of calcium ion export from cell; down-regulation of calcium ion efflux from cell; down-regulation of calcium ion export from cell; downregulation of calcium ion efflux from cell; downregulation of calcium ion export from cell
Parent terms: is a negative regulation of calcium ion transmembrane transport; is a regulation of calcium ion export across plasma membrane
Regulates: negatively regulates calcium ion export across plasma membrane
